Organism: Bos taurus
Source: Gene Ontology annotations
Aspect: biological process
Evidence codes: IBA biological aspect of ancestor; IEA electronic annotation; ISS sequence or structural similarity

Genes annotated directly (3):
- CLDN18 (claudin 18): involved in, ISS; IEA
- CLDN19 (claudin 19): involved in, IBA
- CRB3 (crumbs cell polarity complex component 3): involved in, IEA

Further genes annotated to more specific terms (20):
LSR, GRHL2, OCLN, OCEL1, PECAM1, ILDR1, TBCD, CLDN3, RAB13, CDH5, DSG3, CLDN5, PAK2, ARL2, ECT2, ACTG1, CLDN1, RAMP2, CLDN6, CLDN11

GO term: tight junction organization
A process that is carried out at the cellular level which results in the assembly, arrangement of constituent parts, or disassembly of a tight junction. A tight junction seals cells together in an epithelium in a way that prevents even small molecules from leaking from one side of the sheet to the other.
Identifier: GO:0120193
Synonyms: occluding cell junction organization; occluding junction organization
Parent terms: is a cell-cell junction organization
Child terms with annotated genes: tight junction assembly (21)
